# Dgkd

Organism: Mus musculus
Source: miEAA, miRTarBase mature

microRNAs (3):
mmu-miR-15a-5p, mmu-miR-17-5p, mmu-miR-340-5p
